Set: cortical cytoskeleton organization (GO:0030865)
Species: Danio rerio
Database: FishEnrichr library GO Biological Process 2018
Set type: genes annotated to a Gene Ontology biological process

Genes (29):
- amotl2a (angiomotin like 2a)
- anln (anillin, actin binding protein)
- cdc42 (cell division cycle 42)
- cdc42l (cell division cycle 42, like)
- cdc42l2 (cell division cycle 42 like 2)
- dlg1a (discs large MAGUK scaffold protein 1a)
- dlg1b (discs large MAGUK scaffold protein 1b)
- llgl1 (LLGL scribble cell polarity complex component 1)
- llgl2 (LLGL scribble cell polarity complex component 2)
- nckap1 (NCK-associated protein 1)
- nckap1l (NCK associated protein 1 like)
- ppp2r3c (protein phosphatase 2, regulatory subunit B'', gamma)
- rab13 (RAB13, member RAS oncogene family)
- rhoga (ras homolog family member Ga)
- rhogb (ras homolog family member Gb)
- rhogc (ras homolog gene family, member Gc)
- rhogd (ras homolog gene family, member Gd)
- rhoh (ras homolog family member H)
- rhoj (ras homolog family member J)
- rhoq (ras homolog family member Q)
- rhoua (ras homolog family member Ua)
- rhoub (ras homolog family member Ub)
- rhov (ras homolog family member V)
- rtkn2 (rhotekin 2)
- rtknb (rhotekin b)
- si:ch211-133l11
- si:dkey-40c11
- si:dkey-6b12
- strip1 (striatin interacting protein 1)
